Organism: Homo sapiens
Source: Enrichr library OMIM Disease
Set type: genes associated with a disease
Resource: http://www.omim.org/downloads

Genes (13):
ACKR1, CD36, CR1, FCGR2B, GYPA, GYPC, ICAM1, NCR3, NOS2, PFBI, SLC4A1, TIRAP, TNF

Gene set: malaria
